Organism: Homo sapiens
Source: Enrichr library Rummagene signatures
Set type: gene sets mined from supplementary tables of open-access papers
Resource: https://rummagene.com/

Labelled up (210):
ABCC1, ABCC4, ABHD2, ACAD8, ACSL3, ADH1A, ADH1B, ADH1C, ADPRM, AKAP12, ALDH1A3, ALPK2, ANGPT2, ANK1, ANKH, APLN, APPBP2, ARMC12, ASIP, ATAD2, ATRNL1, BHLHA15, CACNG4, CADPS2, CAMKK2,
CBLL1, CBLL2, CCDC141, CDC42EP3, CDH5, CDK6, CDYL2, CHRNA2, CLDN8, CROT, CSGALNACT1, CTNNA2, CXCR4, CYP11A1, CYP2U1, CYTH1, DBI, DIPK2A, DSC1, EAF2, ELL2, ELOVL2, ELOVL7, EMP1, ERRFI1,
F2RL1, F5, FAM107A, FAM174B, FGD4, FOXD4, FOXD4L1, FOXD4L3, FOXD4L4, FOXD4L5, FOXD4L6, FRYL, FYRD1, FZD5, GADD45G, GNB4, GNMT, GRIN3A, HERC3, HMGCR, HOMER2, HPGD, IGF1R, INPP4B, IQGAP2,
IQUB, IRS2, JAM3, KCTD3, KLF5, KLHL29, KLK1, KLRC2, KLRC4, KRT18, KRT19, KRT8, LAMA1, LAT2, LIFR, LONRF1, LOX, LPAR3, LRIG1, LRRFIP2, MAF, MAK, MALT1, MBOAT2, MERTK,
MICAL1, MICOS10-NBL1, MNMIP1, MOGAT2, MPHOSPH9, MTMR9, MYBPC1, MYOF, NAT1, NAT2, NBL1, NCAPD3, NDFIP2, NDRG1, NFKBIA, NKX3-1, NNMT, NPPC, NR4A1, ODC1, OR5B2, ORC5, ORM1, ORM2, OTULINL,
PACS1, PAK1IP1, PER1, PGC, PIK3AP1, PKP1, PLA2G4E, PLPP1, PMEPA1, PNLIP, PPFIBP1, PRAG1, PRKCA, PTCRA, PTGER4, PTPRM, PWWP3B, RAB3B, RAB4A, REP15, RFX6, RHOU, RUNX1, SAT1, SDK1,
SDR9C7, SELENOP, SGK1, SLC15A2, SLC16A6, SLC26A3, SLC2A14, SLC2A3, SLC35F2, SLC38A4, SLC39A10, SLC41A1, SLC45A3, SMS, SNAI2, SOCS2, SORD, SPDEF, SPOCK1, ST6GALNAC1, STEAP4, STK17B, STK39, SWT1, SYNJ1,
TBC1D1, TBC1D8, TBX15, TG, TGM2, TMCC3, TMEM100, TMEM79, TMPRSS2, TNFAIP3, TNFAIP8, TPD52, TRIM36, TRPM8, TUBA3C, TUBA3D, UBE2J1, UGT2B10, UGT2B11, UGT2B15, UGT2B17, UGT2B28, UGT2B4, UGT2B7, VGF,
WIPI1, WNT7B, WWTR1, XKR5, ZBTB10, ZNG1A, ZNG1B, ZNG1C, ZNG1E, ZNG1F

Gene set: PMC3491416-gb-2012-13-10-r88-S2.xlsx-Supplemental Table 4-Up-regulated
Study: PMC3491416
